GO term: detection of carbon dioxide
Species: Drosophila melanogaster
Database: Gene Ontology annotations
Description: The series of events in which a carbon dioxide stimulus is received by a cell and converted into a molecular signal.
Identifier: GO:0003031
Parent terms: is a detection of chemical stimulus
Aspect: biological process
Evidence codes: IGI genetic interaction

Genes annotated directly (2):
- Gr21a (Gustatory receptor 21a): involved in, IGI with Gr21a PMID:17360684
- Gr63a (Gustatory receptor 63a): involved in, IGI with Gr21a PMID:17360684
